# regulation of neurogenesis (GO:0050767)

Organism: Mus musculus
Source: miEAA, GO Annotations indirect mature

microRNAs (116):
- mmu-miR-29b-3p
- mmu-miR-23b-3p
- mmu-miR-15a-5p
- mmu-miR-760-5p
- mmu-miR-291a-3p
- mmu-miR-3473a
- mmu-miR-137-3p
- mmu-miR-434-3p
- mmu-miR-294-5p
- mmu-miR-185-5p
- mmu-miR-34a-5p
- mmu-miR-292a-5p
- mmu-miR-142a-3p
- mmu-miR-98-5p
- mmu-miR-344-3p
- mmu-miR-344e-3p
- mmu-let-7d-5p
- mmu-miR-1199-5p
- mmu-miR-1981-5p
- mmu-miR-34a-3p
- mmu-miR-1961
- mmu-miR-1a-3p
- mmu-miR-30a-5p
- mmu-miR-139-5p
- mmu-miR-451a
- mmu-miR-30c-5p
- mmu-miR-741-3p
- mmu-miR-680
- mmu-miR-692
- mmu-miR-92a-3p
- mmu-miR-200a-3p
- mmu-miR-882
- mmu-miR-149-5p
- mmu-miR-129-5p
- mmu-miR-672-3p
- mmu-miR-136-5p
- mmu-miR-124-3p
- mmu-miR-375-3p
- mmu-miR-1933-3p
- mmu-miR-690
- mmu-miR-129-1-3p
- mmu-miR-21a-5p
- mmu-miR-467f
- mmu-miR-297a-5p
- mmu-miR-384-5p
- mmu-miR-134-5p
- mmu-miR-5126
- mmu-miR-344c-3p
- mmu-miR-1195
- mmu-miR-3473c
- mmu-miR-1197-3p
- mmu-miR-30d-5p
- mmu-miR-214-3p
- mmu-miR-146a-5p
- mmu-miR-219a-5p
- mmu-miR-410-3p
- mmu-miR-465a-5p
- mmu-miR-1958
- mmu-miR-541-5p
- mmu-miR-138-5p
- mmu-miR-466f-3p
- mmu-miR-344b-3p
- mmu-miR-369-3p
- mmu-miR-3110-5p
- mmu-miR-1936
- mmu-let-7f-5p
- mmu-miR-290a-5p
- mmu-miR-377-3p
- mmu-miR-1943-5p
- mmu-miR-34c-5p
- mmu-miR-124-5p
- mmu-miR-380-3p
- mmu-miR-295-5p
- mmu-miR-449a-5p
- mmu-miR-26b-5p
- mmu-miR-1971
- mmu-miR-669c-3p
- mmu-miR-324-3p
- mmu-let-7b-5p
- mmu-let-7a-5p
- mmu-miR-203-5p
- mmu-miR-3072-3p
- mmu-miR-298-5p
- mmu-miR-340-5p
- mmu-miR-155-5p
- mmu-miR-1941-3p
- mmu-miR-9-5p
- mmu-miR-122-5p
- mmu-miR-146a-3p
- mmu-let-7c-5p
- mmu-miR-465c-5p
- mmu-miR-1896
- mmu-miR-27b-3p
- mmu-miR-7a-5p
- mmu-miR-3089-5p
- mmu-miR-30b-5p
- mmu-let-7i-5p
- mmu-miR-1929-5p
- mmu-miR-374b-5p
- mmu-let-7e-5p
- mmu-miR-1894-5p
- mmu-let-7g-5p
- mmu-miR-129-2-3p
- mmu-miR-465b-5p
- mmu-miR-425-5p
- mmu-miR-5125
- mmu-miR-26a-5p
- mmu-miR-200c-3p
- mmu-miR-202-3p
- mmu-miR-146b-5p
- mmu-miR-344d-3p
- mmu-miR-181a-5p
- mmu-miR-466q
- mmu-miR-7b-5p
- mmu-miR-30e-5p
- mmu-miR-709
